Organism: Homo sapiens
Source: Harmonizome dataset TISSUES Text-mining Tissue Protein Expression Evidence Scores
Set type: tissue
Association: protein-tissue associations from automated text-mining of biomedical literature
Measurement: association by text-mining

Genes (9):
CXCL14, PAX5, CASP3, SOD2, CAT, PAX2, ZHX2, TP53, CD19

Gene list: daltons lymphoma ascites cell
